Curated Gene Ontology annotations of one organism
Evidence codes: ISS sequence or structural similarity

mitochondrial inner membrane (cellular component, GO:0005743)
- MT-CYB (Cytochrome b): located in, ISS

Organism: Neotamias ruficaudus
